Organism: Mus musculus
Source: Enrichr library Allen Brain Atlas
Set type: genes expressed above or below the brain average in a brain structure
Resource: http://www.brain-map.org/

Up-regulated or higher (301):
A2ml1, Abcb7, Abhd14a, Abl1, Acap1, Acer1, Acrv1, Acsm3, Acsm5, Adad1, Adrb1, Akap7, Alkbh7, Ankrd44, Ano7, Anxa11, Arfgap3, Asf1a, Atoh8, Atp12a, Baz1a, Bcdin3d, Bcl2l14, Bcor, Birc7,
Blvrb, Bmp1, Bmpr1b, C14ORF79, C17ORF50, C17ORF53, C19ORF40, C1ORF106, C1ORF210, C2ORF80, C9ORF116, Camk1g, Camp, Cbr3, Ccdc14, Ccdc18, Ccn1, Ccnt1, Cd3g, Cdca2, Cdca8, Cdcp2, Cdh19, Cdk15, Cdkn1a,
Chchd5, Chrm3, Cip2a, Ckmt2, Cldn14, Cldn23, CLEC18B, Cln6, Crybb1, Ctu1, CXORF56, Cyb5d1, Dach2, Dact2, Dcaf1, Dclre1a, Dctn6, Ddx19a, DEFB116, Dhh, Hrh2, Dhx8, Dmrt2, Dnajb13, Dnase1l1,
Duox1, Dusp6, Dym, Efcab6, Efna5, Egln1, Egr2, Egr3, Elk4, Enc1, Exosc10, Fadd, Fam124a, Fbxo41, Fbxw11, Fgf6, Fhit, Flvcr1, Fosb, Frmd6, Fst, Fzd1, Fzd3, Fzd9, Gabrr1,
Gadd45b, Gbp4, Gca, Gdpd4, Gins2, Gipc1, Glt8d2, Gml, Gnaz, Gnrhr, Gpa33, Gpam, Gpr33, Gsc2, Gsto2, Habp2, Hdhd5, Hdx, Heatr5a, Hhipl1, Hoxc12, Hoxd12, Hpgds, Hspg2, Ibsp,
Igfbp6, Igfn1, Il17a, Il17ra, Immp2l, Irgc, Itga4, Itprid1, Jpt2, Jsrp1, Kcnh3, Krt35, Lca5l, Lclat1, Ldb2, Lin54, Lin7a, Lingo2, Lipc, Lipg, Lipn, Lmtk2, Lrrc4, Lrrk1, Lsm6,
Ltk, Ly6d, Mageh1, Man1a2, Mapk4, Mboat2, Mertk, Minpp1, Mmgt1, Mphosph6, Mpz, Mrpl53, Mrpl55, Ms4a7, Msc, Myl2, Mylk3, Myo1b, Nadk, Nars2, Ncapg, Nckap1l, Ndufaf3, Nectin1, Nectin3,
Neil3, Nemp1, Nherf4, Ninj2, Nipa2, Nlk, Nmd3, Nmrk2, Noc4l, Nol4, Nop2, Npbwr1, Npnt, Nr2c2ap, Nr4a1, Oip5, Opn1sw, Or14j1, Or52h1, Osgin2, Ovgp1, Pak5, Pak6, Pcdhb4, Pcnx3,
Pde8b, Pdzrn3, Pgk2, Pla2g2e, Plekha4, Plpp2, Ppat, Ppp1r37, Ppp5c, Prag1, Prex1, Procr, Prr3, Prrg3, Ptges2, Ptgfrn, Ptpn23, R3hdm2, Raph1, Rasgef1c, Rassf3, Rdm1, Rfesd, Rgmb, Rgs13,
Rgs4, Rlf, Rnf214, Rrm2, S1pr4, Sbno1, Sema3g, Senp1, Septin1, Septin8, Sesn2, Sgsh, Sinhcaf, Skap2, Slamf6, Slc22a6, Slc27a5, Slc30a10, Slc4a11, Slc9a5, Smtnl1, Snap29, Spag5, Spats2l, Spred1,
Srpx, St6galnac1, Stard8, Susd4, Tas1r1, TAS2R16, Tbx3, Tbxa2r, Tdg, Tg, Tgm4, Tiparp, Tmem132d, Tmem167, Tmem198, Tmem45a, Tmprss11e, Tnnc1, Tnrc18, Toe1, Tomm40, Tpd52l2, Tpr, Treml2, Trib1,
Tsga10ip, Ttc38, Ttll11, Tyrp1, Uba1, Ubtd2, Ulbp1, Upb1, Usp44, Utp25, Wdfy4, Wdr54, Wdr64, Wdr83, Wnt10a, Wnt9a, Xab2, Yipf2, Zbtb45, Zdhhc8, Zfp281, Zfp37, Zfp451, Zfp771, ZNF282,
ZNF416

Down-regulated or lower (300):
Haghl, Naca, Inpp5b, C19ORF81, Hsf4, Sdad1, Pdgfrb, Slc5a3, Rassf2, Ccdc6, Tslp, Sigirr, Pcmtd1, Cntn2, Rpl17, Dbi, Tacr3, Jam3, Arl2, Gjb3, Arhgap6, Cep164, Mvk, Arhgap36, Tmpo,
Cdh18, Pag1, Arhgef10, Elovl6, Nde1, Aarsd1, Tmprss12, Npr2, Aldoc, Akr1d1, Rpl23, Ldhd, Me1, Pgm1, Trabd, Fgfr2, Hopx, Fastk, Gramd2b, Bltp1, Abat, Frmd4b, Chst2, Scand1, Lpar1,
Sema6a, Cherp, Clcn6, Carhsp1, Tpst2, Qdpr, Sec61g, TUBA3E, Mbp, Cmtm7, Pigp, Ift52, Rpl4, Ndrg2, Zmat2, Utp6, Olig1, Caprin1, Ca14, Habp4, Htr2c, Mmut, Wscd1, Cct4, Gc,
Trp53, Selenop, Septin4, Tppp3, Phgdh, Cmtm5, Tgds, Pkia, Galns, Zdhhc11, Arhgef16, Bcan, Kcnh8, Eif3a, Sema6d, Gltp, Atp1a4, Myo15a, Sgk1, Slc38a1, Ampd3, Mog, Asb15, Ncam1, Zup1,
Klhl5, Qki, Atp1a2, Dbx1, Glo1, Mag, Cd99l2, Lrsam1, C6ORF136, Tmem63a, Uckl1, Tmem186, Cdx2, Celf4, Zbtb20, Ndufb8, Lypd3, Fsd1, Dnajc18, Limk2, Pik3c2b, Gnl3l, Evi2a, Aspa, SERPINB1,
Dll1, C16ORF62, Klhl36, KIAA0930, Bcat1, Tnrc6a, Hspa4l, Spr, Atp13a4, Dpysl3, Abhd4, Slco3a1, Ndufa6, Mylk, Lgals8, Nsf, Pbx3, Bcl3, Cd81, Atp1b3, Sms, Eps15l1, Chchd10, Slc8a3, Aurkaip1,
C20ORF194, Slc6a11, Galnt1, Rhog, Dnajc17, Plekhh1, Gtf3c1, Gfap, Hmga1, Sos2, Fa2h, Ttc39a, Pak2, Capza3, Ache, Rap1gap, Ephb1, Heatr5b, Pdxk, Ubn2, Atp11a, Umps, Itpk1, Slc33a1, Rasgrp3,
Gatm, Bnipl, Mettl21a, Gsn, Fgfr1, Mpnd, Dop1a, Gfra1, CTSV, Daam1, TAZ, Eps15, Lrp11, Vdac3, St8sia1, Pik3r3, Puf60, Adprh, Spon1, Clec1b, Cdc25c, Rnf13, Gjc3, Hgd, Gorasp1,
Traf3ip2, Snx22, Rpl28, Khk, Ecsit, Grem1, Cldn11, Aqp4, Inpp4b, Ralgapa2, Eif4g2, Dennd5a, Prr18, Map2k6, Ptgr2, Nrsn2, Lrrc8a, Dctn2, Pld2, Cimap1d, Cntfr, B4galt4, Ctsd, Col16a1, C11ORF73,
CYP2J2, Gprc5b, Fbxl21, Sema5a, Slc6a9, Gal, Tnni1, Gpr137, Dync1i1, Abhd3, Cryab, Bzw1, Lbx1, Pmp22, Rbm4, Arrdc3, Cope, Trpm2, Dlk1, Mobp, Osbpl9, Cacna2d2, Plp1, Pacs2, Ryr3,
Whrn, C1ql2, Gpr37, Entpd2, Atp6ap2, Ndufv1, Ndrg1, P4ha2, Pnpla6, Amy2b, Ciao1, Gpr37l1, Usp54, Got2, Klhl7, Mecp2, Golga7, Wsb1, S100a16, Igdcc4, Baz2a, Daam2, Catsper3, Snurf, Pcsk6,
Vat1, Ppp1r13b, Tcta, Hjurp, Dnajc9, Ca2, Mid2, Nbas, Glra2, Hs6st2, Rtkn, Isyna1, Spock2, Atp13a5, Maged2, Ncs1, Dok1, Ppcs, Mmachc, Zfp618, Ndufs3, Npc1, Fnbp1, Cdk18, Tspan2

Set: Posterior parietal association areas, layer 2/3
